Disease: Cerebellar Diseases
Species: Homo sapiens
Database: DisGeNET, curated associations
UMLS: C0007760
Class: Disease or Syndrome

Associated genes (7):
- NOS1 (nitric oxide synthase 1): score 0.30; CTD; 1 papers
- CASK (calcium/calmodulin dependent serine protein kinase): score 0.30; CTD; 1 papers
- ZEB2 (zinc finger E-box binding homeobox 2): score 0.30; CTD; 1 papers
- RPGRIP1L (RPGRIP1 like): score 0.30; CTD; 2 papers
- TINF2 (TERF1 interacting nuclear factor 2): score 0.30; CTD; 1 papers
- AHI1 (Abelson helper integration site 1): score 0.30; CTD; 1 papers
- PTF1A (pancreas associated transcription factor 1a): score 0.30; CTD; 2 papers
